# upper basal perifornical nucleus

Organism: Mus musculus
Source: Enrichr library Allen Brain Atlas
Set type: genes expressed above or below the brain average in a brain structure
Resource: http://www.brain-map.org/

Up-regulated or higher (301):
Top3a, Plagl1, Exoc7, Dner, Cish, Hap1, Cdo1, Ddx39b, Foxb1, Calcr, Get1, Bcam, Brwd1, Crybg2, Rpn2, Phospho2, Hdac7, Cbln1, Scg2, Ralb, Aamp, Kcnv2, Galns, C5ORF42, Slc1a4,
Tmem234, Rps15, Arl6, Mesd, Arhgdia, Kmt5c, C15ORF26, C2ORF47, Pcsk1, Cutc, Tmem183a, Gal, Bag2, Rtl3, Cdc7, Nit2, Itga10, Mlc1, Rps26, Gramd1a, Tars1, Rexo2, Slpi, Wnt16, Rd3,
Gpr62, Rps7, Zfp661, C12ORF10, Sox11, Pcdhgc3, Pkp3, Smad5, Magel2, Hc, Ndn, Hdc, Zcchc12, KIAA0895, Ssr4, Vps11, Cdh4, Sdc2, Tmed4, Txndc11, Fah, Nme3, Tmem176a, Il17f, Ecel1,
Dync2h1, Gtf2i, Asb4, Pitpnm1, Nr0b1, Tbc1d10c, Erp29, Pak3, Gabrq, Trip4, Fgfr3, Vat1, Fbxo17, Gpld1, Des, Bpi, Lars2, Senp7, Pigl, Rhbdd2, Bbc3, Tlr9, Gpx3, Pctp, Irf8,
C20ORF27, Nsfl1c, Poldip3, Bsx, Bpifb1, Adra2a, Ssr1, Mknk1, Pcyox1, Tekt1, Ormdl3, Hnrnpd, Ngb, Rps12, Nags, Setdb2, Hspa13, Zfp112, Ripk3, Trex1, Tubg2, Abcc9, Zfp202, Fam53a, Hes7,
Exosc7, Ccl24, Ormdl1, Tent5a, Ucp1, Marco, Vps37c, Ube2q2, Zfr, Gpc4, Galr1, Ghrhr, Tmem176b, Pmch, Rps27a, Lin28b, ZNF519, Gtf2h2, Atoh1, Dcaf12, Idh1, Npdc1, Arhgap36, Pcdh17, Hcrt,
Maged1, Zmym5, Mtx2, Itih3, Fbxo10, Nkain2, Qrfp, Lrrc45, Anapc4, Wsb1, Pomc, Wdr6, Podxl2, Top3b, Cartpt, Mbd6, Ppcdc, Slc12a4, Tacr3, Rab27a, Cd200, Ndrg2, Calb1, S100pbp, Glo1,
Gask1a, Morn1, Anks6, Tox4, Gpr149, Gnai2, Mttp, Ar, Cdhr2, Arl10, Mrgpre, Galnt1, Chaf1a, Brd1, Sema4f, C4ORF33, Dnajb4, Creb3l3, Isyna1, Col2a1, Golga5, Colec11, Nipal4, Pfdn5, Rab27b,
Ubl5, Nmrk1, C1ORF198, Mcfd2, Rpl14, Grb10, Slc25a15, Rpl3l, Vat1l, Spint2, Usp29, Ets2, Zhx1, Tead2, Dnajc16, Doc2b, Ddx55, Ctxn2, Wee2, Rpl35a, Cbx5, Grik1, Alk, N4bp1, Gpr101,
Nol3, Nenf, Cdkn2c, Prss50, Slc9a6, Epm2aip1, Esyt3, Rtl5, Adcyap1, Fezf1, C17ORF74, Ssbp4, Blcap, Gstz1, Uck2, Pnma8b, Stard3nl, Pfdn2, Krt34, Il27ra, Tex22, Zbtb5, Pgap1, Tfcp2, Slamf1,
Kif17, Fkbp6, Pdia6, Gpr85, Cadm1, Txndc5, Peg10, Nnat, Lin9, Spon2, Mpo, Cinp, Prpsap2, Donson, Coq7, Spcs2, Nsun2, Smurf1, Daxx, C16ORF52, Gpr35, Pcca, KIAA1024L, Mgp, Nucb2,
Aplp1, Rasgrf2, Cd8b1, Pcsk1n, Lgals2, Gtf3c2, Cmas, Scn7a, Ascl2, Dazap2, Xpc, Hook3, Nfkb2, Cd99l2, Retn, LOC728392, Tac2, Gps1, Csn2, Nr5a1, Tgfbr1, Vars1, Slc16a10, Trhr, C22ORF23,
Isl1

Down-regulated or lower (300):
Hps4 Pgp Rab44 Rufy4 Ccdc87 Prss56 Rhobtb1 Pax7 Dscam Bzw2 Sgms2 Abhd6 Il23r Tff1 Rbak Arhgap42 Tmed5 Spata25 Prrt3 Etfb Chml Mdfic Rab33b Cpeb3 Spry3
Il17a Slc25a13 Zbtb42 Blm Mtnr1b Map1lc3a Gnal Cfl2 Bap1 Pigo Sctr C9ORF9 Vps36 Pdcd1lg2 Pfn3 Pabir2 Mc2r Eef1akmt2 Lrp4 Arhgef37 Fam72a Fstl1 Acox3 C10ORF128 Ift46
Tppp2 Erich1 Map3k13 Tmc2 Angptl4 Tspyl5 Klrd1 Coq9 Aifm1 Dhx38 CYP2C18 Trim16 Mepe Pcdha6 Zfp37 Zfp62 KIAA1614 Pno1 Gpr135 Musk Cklf Scube3 Has3 Prrg2 Acbd5
Lrrc8b Trmt2b Or10j5 Gpr151 Dgke Hif1an Atp13a1 Cdk5rap2 Brcc3 Zfand1 Ccne1 C3ORF18 Star C6ORF120 Dlgap3 Ncbp1 Fam185a Vwa5b1 ZNF438 Ube2g1 Rin3 Pofut4 Golt1a Nploc4 Nhlrc1
Gpbar1 Ppm1h Patj Taf5l Tlk2 C16ORF46 Atg12 Prkd2 Peds1 Vsig10 Nudt12 Coq3 Ppp2r1b Isg20l2 Erbin Slc37a4 Ccdc126 Btbd2 Ybx2 Myo15a Naa50 Apol8 Dhx16 Snx17 Tmem216
Rab11fip5 Gpatch1 Cep295 Lsm14b Helq Nup188 Errfi1 Foxred2 Ddx25 Fbxw7 Dnali1 Adgrg3 Kctd6 Zfp212 Kcnmb2 Heatr3 Glcci1 Exoc2 Nod2 Capn1 Zscan30 Pepd Rpain Ptpre Ddx60
Tpcn1 Tmem42 Pals2 Mrps2 Klf13 KIAA1522 Saxo2 Gtsf1l CCL3L3 Stard13 Zfp800 Lin28a Nrip3 Col4a6 Mtg1 Cstf1 pc Trim37 Tm7sf2 Adcy10 Hhatl Shroom2 Itga9 Poldip2 Drc11
Glt1d1 Kcns2 Gramd2a Hira Pop7 Fam8a1 Unc50 Ints5 Slc25a46 Mitf Gpkow Mmp24 Pigm Stk10 H3c8 Tlcd3a Kcnk1 Il36g Lgi2 Ccdc91 C4ORF22 SLC35E2B Rabep1 Skp2 Nup85
Lsr Afm Ptcd3 Pax5 Tomm22 Mrpl3 Fbxl15 Cpap Kcnk6 Cpm Zfp804a Zdhhc3 Ptchd3 Poll Gpr158 Terf2 Cd207 Mex3c Gmppb Sfmbt2 Ccno Cntn4 Adora1 Rnf20 Cel
Ctnna2 Ubxn8 OR4C45 Ttc9 Dusp12 St3gal6 Art3 Gab3 Rgs7bp Dync2i1 LOC101928991 Bag5 Trp53inp2 Ptpru Il17re Sucnr1 Mxd1 Arid5a Sgcd Gpr180 Ephx4 Ube2u Rgs6 Polrmt Pcdhb6
Myo5c Mecr Mllt10 Fmr1 Sstr5 Sspo Twist1 CXORF66 Zcchc4 Kpna2 Nfic Il13 S100a3 Ttll11 Ppp1r3d Kcnv1 Pccb Hkdc1 Arpc2 Plekhg5 Krt35 Ccdc13 Chlsn Ppargc1b Depdc1b
Slc6a8 Wrn Ttc39b Xkr8 Aloxe3 Gucy1a2 Mfap3l Far2 Oca2 Inpp5j Tom1l1 Epc1 Supv3l1 Ube3b Grid2ip Khdc4 Scn8a Trim8 Lrrtm3 Slc25a40 Padi1 Gpr18 Gimap1-gimap5 F7 C12ORF42
